Organism: Homo sapiens
Source: GenCC gene-disease validity submissions

Genes (1):
- POLR3A (RNA polymerase III subunit A): strong (autosomal recessive, Labcorp Genetics (formerly Invitae)) PMID:21855841 PMID:23355746; supportive (autosomal recessive, Orphanet) PMID:27506977

Disease: leukodystrophy, hypomyelinating, 7, with or without oligodontia and/or hypogonadotropic hypogonadism
Identifier: MONDO:0011897
